GO term: protein phosphatase 2B binding
Species: Sus scrofa
Database: Gene Ontology annotations
Description: Binding to a protein phosphatase 2B.
Identifier: GO:0030346
Synonyms: calcineurin binding
Parent terms: is a protein phosphatase binding
Aspect: molecular function
Evidence codes: IEA electronic annotation; ISS sequence or structural similarity

Genes annotated directly (1):
- SOD1 (superoxide dismutase 1): enables, IEA; ISS

Genes annotated directly: enables, IEA (5):
NFATC1, PPP3CB, ATP2B4, AKAP5, SLC9A1
